Organism: Caenorhabditis elegans
Source: WormBase development annotations

Genes expressed at this stage: WBPaper00040986 (108):
- lgmn-1 (legumain)
- hnd-1 (Hand transcription factor 1)
- attf-2 (AT hook Transcription Factor family)
- skr-8 (Skp1-related protein)
- glp-1 (glp-1/Notch intracellular domain)
- cwn-1 (Protein Wnt-1)
- attf-4 (AT hook-containing protein attf-4)
- lin-11 (Protein lin-11)
- nhr-171 (Nuclear receptor domain-containing protein)
- isw-1 (Chromatin-remodeling complex ATPase chain isw-1)
- tbx-9 (T-box transcription factor tbx-9)
- nhr-67 (Nuclear hormone receptor family member nhr-67)
- pha-4 (Defective pharyngeal development protein 4)
- rad-54.L2 (Helicase ARIP4;Helicase ATP-binding domain-containing protein)
- ceh-36 (Homeobox protein ceh-36)
- cdc-5L (Cell division cycle 5-like protein)
- hlh-26 (Helix-loop-helix protein 26)
- ceh-16 (Homeobox protein engrailed-like ceh-16)
- ref-1 (Regulator of fusion ref-1)
- mab-5 (Homeobox protein mab-5)
- his-72 (Histone H3.3 type 2)
- ceh-6 (Homeobox protein ceh-6)
- dpl-1 (Transcription factor dpl-1)
- pgp-3 (Multidrug resistance protein pgp-3)
- mel-28 (Protein mel-28)
- rbm-26 (C3H1-type domain-containing protein;RRM domain-containing protein)
- hmg-1.2 (High mobility group protein 1.2)
- mnm-2 (Zinc finger protein mnm-2)
- saeg-2 (Suppressor of activated egl-4 protein 2)
- cnd-1 (Neurogenic differentiation factor 1)
- nhr-25 (Nuclear hormone receptor family member nhr-25)
- fkh-4 (Forkhead box protein fkh-4)
- mml-1 (BHLH domain-containing protein;Protein WBSCR14 homolog)
- lin-13 (Zinc finger protein lin-13)
- nhr-79 (Nuclear hormone receptor family member nhr-79;Nuclear receptor domain-containing protein)
- dhhc-10 (Palmitoyltransferase)
- T22C8.3 (C2H2-type domain-containing protein)
- nhr-23 (Nuclear hormone receptor family member nhr-23)
- ceh-43 (Homeobox domain-containing protein;Homeobox protein ceh-43)
- tbx-11 (Putative T-box protein 11)
- pax-3 (Paired box protein 3 homolog)
- nfyb-1 (Nuclear transcription factor Y subunit nfyb-1)
- nhr-69 (Nuclear hormone receptor family member nhr-69)
- elt-2 (Transcription factor elt-2)
- pros-1 (Homeobox protein prospero homolog 1)
- gadr-1 (pseudo)
- lin-26 (Transcription factor lin-26)
- hlh-1 (Myoblast determination protein 1 homolog)
- sdz-38 (C2H2-type domain-containing protein)
- alr-1 (Homeobox ARX homolog alr-1)
- myrf-2 (Myelin regulatory factor homolog 2, N-terminal)
- F16B12.6 (DUF7747 domain-containing protein)
- zip-9 (BZIP domain-containing protein)
- irx-1 (Putative iroquois-class homeodomain protein irx-1)
- tbx-35 (T-box transcription factor tbx-35)
- mep-1 (MOG interacting and ectopic P-granules protein 1)
- sma-9 (Transcription factor sma-9)
- lir-2 (C2H2-type domain-containing protein)
- zip-8 (bZIP transcription factor 8)
- pbrm-1 (Bromo domain-containing protein;HMG box domain-containing protein)
- nhr-2 (Nuclear hormone receptor family member nhr-2)
- tps-2 (Alpha,alpha-trehalose-phosphate synthase;Trehalose-6-phosphate phosphatase C-terminal domain-containing protein)
- F21D5.9 (C2H2-type domain-containing protein)
- aptf-4 (Transcription factor aptf-4)
- ceh-27 (Homeobox domain-containing protein)
- ref-2 (Zinc finger transcription factor ref-2)
- unc-130 (Forkhead box protein unc-130)
- eef-1A.1 (Elongation factor 1-alpha)
- cep-1 (Transcription factor cep-1)
- C25D7.10 (TPT domain-containing protein)
- sup-37 (C2H2-type domain-containing protein)
- tlp-1 (Zinc finger protein tlp-1)
- hlh-3 (Helix-loop-helix protein 3)
- egl-27 (Egg-laying defective protein 27;GATA-type domain-containing protein)
- madf-10 (MADF domain-containing protein)
- eor-1 (C2H2-type domain-containing protein;Zinc finger protein)
- nob-1 (Homeobox protein nob-1)
- nhr-68 (NR LBD domain-containing protein;Nuclear hormone receptor family member nhr-68)
- hlh-16 (BHLH domain-containing protein)
- dmd-4 (Doublesex- and mab-3-related transcription factor dmd-4)
- R144.3 (C2H2-type domain-containing protein)
- nhr-57 (Nuclear hormone receptor family member nhr-57)
- tbx-8 (T-box transcription factor tbx-8)
- moe-3 (CCCH-type zinc finger protein moe-3)
- sdz-28 (BTB domain-containing protein)
- egl-5 (Homeobox protein egl-5)
- mir-57 (ncRNA)
- lin-39 (Homeobox protein lin-39)
- tbx-38 (T-box protein 38)
- ttx-3 (LIM/homeobox protein ttx-3)
- pgp-2 (ABC-type xenobiotic transporter)
- dsl-1 (Delta-like protein dsl-1)
- vab-7 (Homeobox protein vab-7)
- ceh-41 (Homeobox domain-containing protein)
- elt-1 (GATA-type domain-containing protein;Transcription factor elt-1)
- ceh-21 (Homeobox protein ceh-21)
- lin-1 (ETS domain-containing protein)
- elt-6 (Transcription factor elt-6)
- C50F7.5 (Basic proline-rich protein)
- dpy-31 (Zinc metalloproteinase dpy-31)
- lsy-27 (Zinc finger protein lsy-27)
- lin-32 (Protein lin-32)
- die-1 (C2H2-type domain-containing protein)
- pes-1 (Forkhead box protein pes-1)
- B0310.2 (C2H2-type domain-containing protein;Putative zinc finger protein B0310.2)
- swsn-7 (ARID domain-containing protein;SWI/SNF chromatin remodeling complex subunit swsn-7)
- pal-1 (Homeobox protein pal-1)
- nhr-49 (NR LBD domain-containing protein;Nuclear hormone receptor family member nhr-49)

Life stage: 211 min post first-cleavage Ce
The time period encompassing the 211st minute post first cleavage at 20 Centigrade with respect to Sulston's lineage tree.
Identifier: WBls:0000322
Parent terms: is a occurrent; is a C. elegans life stage occurring during gastrulation; part of gastrulating embryo Ce
